Organism: Pseudomonas aeruginosa PAO1
Source: Gene Ontology annotations
Aspect: biological process
Evidence codes: IEA electronic annotation

Genes annotated directly: involved in, IEA (4):
PA3373, PA3379, PA3380, PA3378

Further genes annotated to more specific terms (7):
PA3372, PA3374, PA3376, PA3377, phnW, phnX, pqqB

GO term: organic phosphonate metabolic process
The chemical reactions and pathways involving phosphonates, any organic compounds containing one or more C-PO(OH)2 or C-PO(OR)2 (with R=alkyl, aryl) groups. Metabolism of phosphonic acid itself, an inorganic compound without the biochemically relevant C-P bond, is not included.
Identifier: GO:0019634
Synonyms: phosphonate metabolism
Parent terms: is a phosphorus metabolic process; is a oxoacid metabolic process
Child terms with annotated genes: organic phosphonate catabolic process (7)
